Organism: Mus musculus
Source: Gene Ontology annotations
Aspect: cellular component
Evidence codes: IBA biological aspect of ancestor; IDA direct assay; IEA electronic annotation; IMP mutant phenotype; ISO sequence orthology; ISS sequence or structural similarity

Genes annotated directly (9):
- Sesn2 (sestrin 2): colocalizes with, IDA PMID:25377878
- Prr5l (proline rich 5 like): part of, ISS; IBA; IEA; ISO
- Rictor (RPTOR independent companion of MTOR, complex 2): part of, IDA PMID:16962653; IMP PMID:24670654; IDA PMID:33850054; IEA; 2 more
- Prr5 (proline rich 5 (renal)): part of, IBA; IEA; ISO
- Sesn3 (sestrin 3): colocalizes with, IDA PMID:25377878
- Mtor (mechanistic target of rapamycin kinase): part of, IDA PMID:23142081; IDA PMID:23388827; IDA PMID:24670654; IDA PMID:33850054; 5 more
- Mapkap1 (mitogen-activated protein kinase associated protein 1): part of, IDA PMID:16962653; IDA PMID:23142081; IDA PMID:33850054; IEA; 2 more
- Mlst8 (MTOR associated protein, LST8 homolog (S. cerevisiae)): part of, IEA; ISS; IBA; ISO; 1 more
- Tti1 (TELO2 interacting protein 1): part of, ISS; IEA; ISO

GO term: TORC2 complex
A protein complex that contains at least TOR (target of rapamycin) and Rictor (rapamycin-insensitive companion of TOR), or orthologs of, in complex with other signaling components. Mediates the phosphorylation and activation of PKB (also called AKT). In Saccharomyces, the complex contains Avo1p, Avo2p, Tsc11p, Lst8p, Bit61p, Slm1p, Slm2p, and Tor2p.
Identifier: GO:0031932
Synonyms: rapamycin and nutrient-insensitive TOR complex; TOR complex 2; TORC 2 complex; TORC2
Parent terms: is a TOR complex
